Organism: Mus musculus
Source: Gene Ontology annotations
Aspect: biological process
Evidence codes: IMP mutant phenotype; ISO sequence orthology

Genes annotated directly (2):
- Shh (sonic hedgehog signaling molecule): involved in, ISO
- Wnt10b (WNT family member 10B): acts upstream of or within, IMP (results in development of fungiform papillae) PMID:17284610

Further genes annotated to more specific terms (5):
Ctnnb1 Hdac1 Hdac2 Six1 Six4

GO term: fungiform papilla development
The progression of the fungiform papilla over time, from its formation to the mature structure. The fungiform papilla is a mushroom-shaped papilla of the tongue.
Identifier: GO:0061196
Parent terms: is a animal gross anatomical part developmental process; part of tongue development
Child terms with annotated genes: fungiform papilla morphogenesis (6)
